Ftsj1
Mus musculus, miEAA, miRTarBase mature

microRNAs (14):
mmu-miR-3065-5p mmu-miR-221-3p mmu-miR-3470a mmu-miR-3087-3p mmu-miR-3085-3p mmu-miR-5125 mmu-miR-362-5p mmu-miR-1928 mmu-miR-212-5p mmu-miR-222-3p mmu-miR-292a-5p mmu-miR-290a-5p mmu-miR-3110-5p mmu-miR-3064-5p
